Leiurus hebraeus: curated Gene Ontology annotations
Source: UniProt-GOA
Evidence codes: EXP inferred from experiment; IDA direct assay; ISS sequence or structural similarity; NAS non-traceable author statement

extracellular region (cellular component, GO:0005576)
- P59944 (Potassium channel toxin alpha-KTx 1.13): located in, ISS
- P85066 (Toxin GaTx1): located in, EXP PMID:17951250
- P45628 (Potassium channel toxin alpha-KTx 1.2): located in, EXP PMID:2477548
- P46110 (Potassium channel toxin alpha-KTx 3.4): located in, EXP PMID:8204618
- P80670 (Potassium channel toxin alpha-KTx 8.3): located in, EXP PMID:9266482
- P13487 (Potassium channel toxin alpha-KTx 1.1): located in, EXP PMID:2453055
- P59943 (Potassium channel toxin alpha-KTx 1.12): located in, ISS
- P16341 (Potassium channel toxin alpha-KTx 5.1): located in, EXP PMID:2839478
- P83644 (Toxin Lqh4): located in, NAS
- P68722 (Beta-insect excitatory toxin LqhIT1b): located in, EXP PMID:16551474
- P46111 (Potassium channel toxin alpha-KTx 3.2): located in, EXP PMID:8204618
- P55966 (Toxin Lqh 8/6): located in, EXP PMID:9210487
- P56678 (Alpha-like toxin Lqh3): located in, EXP PMID:9690781
- P68724 (Beta-insect excitatory toxin LqhIT1d): located in, EXP PMID:9929387
- P80669 (Potassium channel toxin alpha-KTx 9.3): located in, EXP PMID:9266482
- P68723 (Beta-insect excitatory toxin LqhIT1c): located in, EXP PMID:16551474

sodium channel inhibitor activity (molecular function, GO:0019871)
- P83644: enables, NAS

toxin activity (molecular function, GO:0090729)
- P83644: enables, IDA

venom-mediated perturbation of biological process (biological process, GO:0035738)
- P83644: involved in, IDA
